Organism: Sus scrofa
Source: miEAA, GO Annotations mature

microRNAs (1):
- ssc-miR-181a

microRNA set: positive regulation of gene expression (GO:0010628)
